Organism: Homo sapiens
Source: DGIdb

Targets (6):
- NPC1 (NPC intracellular cholesterol transporter 1): DTC
- RAB9A (RAB9A, member RAS oncogene family): DTC
- TP53 (tumor protein p53): DTC
- MITF (melanocyte inducing transcription factor): DTC
- SMN1 (survival of motor neuron 1, telomeric): DTC
- SMN2 (survival of motor neuron 2, centromeric): DTC

Compound: CID 650707
